# MP_SHORT_HAIR

Organism: Mus musculus
Source: MSigDB 2026.2.Mm, Mammalian Phenotype Ontology

reduced average length of the hairs

Members (13):
- Barx2 (BarH-like homeobox 2)
- Ctsl (cathepsin L)
- Dsg4 (desmoglein 4)
- Eda (ectodysplasin-A)
- Edaradd (EDAR associated via death domain)
- Egfr (epidermal growth factor receptor)
- Hr (Hr, lysine demethylase and nuclear receptor corepressor)
- Inhba (inhibin beta-A)
- Nsdhl (NAD(P) dependent steroid dehydrogenase-like)
- Prss8 (serine protease 8 (prostasin))
- Scd1 (stearoyl-Coenzyme A desaturase 1)
- Sgk3 (serum/glucocorticoid regulated kinase 3)
- Zdhhc21 (zinc finger, DHHC domain containing 21)

Exact source: MP:0000417
